ZNF300 (Homo sapiens): relations recorded in curated interaction databases

ZNF300 interacts with ALX1 (IntAct/BioGRID) [PMID 32296183]; C9orf72 (IntAct) [PMID 29950492]; CUL3 (BioGRID) [PMID 35563538]; DDX39A (BioGRID) [PMID 32393512]; E2F3 (IntAct) [PMID 22157815]; HNF1A (BIND) [PMID 14988562]; HNF4A (BIND) [PMID 14988562]; SLC9A8 (BioGRID) [PMID 33961781].